Organism: Canis lupus familiaris
Source: Gene Ontology annotations
Aspect: molecular function
Evidence codes: IBA biological aspect of ancestor; IEA electronic annotation

Genes annotated directly (3):
- GCGR: enables, IEA; IBA
- GLP2R: enables, IBA; IEA
- GLP1R: enables, IEA

GO term: glucagon receptor activity
Combining with glucagon and transmitting the signal across the membrane by activating an associated G-protein; promotes the exchange of GDP for GTP on the alpha subunit of a heterotrimeric G-protein complex.
Identifier: GO:0004967
Parent terms: is a G protein-coupled peptide receptor activity
